Organism: Homo sapiens
Source: Enrichr library Elsevier Pathway Collection
Set type: genes taking part in a curated pathway
Resource: http://www.transgene.ru/disease-pathways/

Genes (19):
ABCA12, ABHD5, ALOX12B, ALOXE3, CERS3, CLDN1, CYP4F22, ELOVL4, FLG, KRT1, KRT10, LORICRIN, NIPAL4, PNPLA1, SLC27A4, SPINK5, ST14, STS, TGM1

Gene list: Genes with Mutations Associated with Ichthyosis
